# calcium ion transport from cytosol to endoplasmic reticulum

Organism: Macaca mulatta
Source: Gene Ontology annotations
Aspect: biological process
Evidence codes: IEA electronic annotation

The directed movement of calcium ion from cytosol to endoplasmic reticulum.

Genes annotated directly (3):
- ATP2A3 (ATPase sarcoplasmic/endoplasmic reticulum Ca2+ transporting 3): involved in, IEA
- ATP2A2 (ATPase sarcoplasmic/endoplasmic reticulum Ca2+ transporting 2): involved in, IEA
- ATP2A1 (ATPase sarcoplasmic/endoplasmic reticulum Ca2+ transporting 1): involved in, IEA

Identifier: GO:1903515
Parent terms: is a cytosol to endoplasmic reticulum transport; is a calcium ion transmembrane transport
